Kinase: PAK5 (p21 (RAC1) activated kinase 5)
Species: Homo sapiens
Database: KEA3, GTEx.coexp library
Content: genes co-expressed with the kinase across GTEx samples

Co-expressed genes (300):
CALN1 GDAP1L1 KCTD8 KIAA0513 SV2A TMEM266 WSCD2 KCNA2 RALYL KCNJ3 NDRG3 ADCY1 GRIPAP1 SYT2 PCDHA8 CARMIL3 RNF112 ATP2B3 KCNQ2 KCNAB3 GPR158 KCNC1 MAST1 EN2 NTM
XKR7 AP3B2 KCNT1 ZIC2 UBAP1L AMPH TIAM1 ADAM11 SPTAN1 LZTS3 GABRD TMEM178A FRRS1L RIT2 DNM3 MICU3 CACNA1B ADAM22 ZNF382 GABRG2 PVALEF BEGAIN MAGEE1 FGF9 CKMT1B
PRRT2 ABCG4 SYNGR1 CLSTN1 FSTL5 NEUROD1 GPR137C NOS1AP GPR162 ADGRB3 BRINP1 KCTD2 KCNK1 TRIM9 ADD2 IGLON5 SCAMP5 SYT4 CCDC177 MAPK8IP3 HTR5A-AS1 MIR124-1HG MAGEE2 MYO5A MICAL2
CLSTN3 ACAP3 C20orf203 UNC5A PRKCZ KRTAP5-AS1 ZIC1 TTBK1 CACNB4 IQSEC2 CACNG2 CLIP3 CCSAP TRPM3 CPLX2 CLVS2 NRXN3 POLR3F CPNE9 PCDHGC4 SCN2A GALNT13 CNPY1 LINC02693 PDZD7
RGS11 PCNX2 CHN2 PPFIA4 MMP24 SHF ANK3 RTN1 IQSEC3 OIP5-AS1 PDZD4 SNCB MAP1B SPTBN4 UNC13A SLC8A2 PURG AGAP2 TMEM240 CADM3 KLC1 MAPK8IP2 BEND6 CEND1 SYT12
GABRA1 SRGAP3 ELAVL3 MEGF11 KCNA1 GRIK2 SNAP25-AS1 MYT1 ZBTB18 GALNT9 GRIN2C TMEM132E GRM1 RAB15 OLFM3 RHBDL1 OPCML TFAP2E SMIM13 SVOP CDH22 KRT222 PAX6 STMN2 B4GALNT1
PABPC1L2A TMEM151B GDPD1 GPRIN1 TMEM145 SLC12A5 PRRT1 BRSK2 AMER3 ACTL6B RIPPLY2 NMNAT2 CAMKK2 SNAP25 PPIP5K1 CAMK2B GNB5 TUBB4A CRTC1 KIFC2 PCDHA5 SNAP91 ZIC3 STRC AKAIN1
VPS53 TRIM46 GDI1 KNDC1 TMEM229B GRIA4 LHFPL4 NECAP1 GAS7 NDRG4 ENO2 ZIC5 BSN NAP1L2 FGF17 TRIM67 MAPT PHEX-AS1 MYT1L CA10 VSX1 C14orf132 SRRM4 GABRB2 DGCR5
PHYHIP OR1F1 KCNJ9 HPCAL1 TBC1D24 CBLN1 RTN4R RASGRF1 CDK5R1 GABRA6 CALM1 PCDHA11 CLASP2 DIRAS2 ADGRL1 CAMTA1 TMEM59L GPM6A STX1B ATP6V1G2 ETV1 CNTNAP1 ACSL6 NREP SRRM3
LINC02054 KCNH1 CDH10 RBFOX3 ZIC4 MAPK9 AAK1 NDST3 SH3GL2 SYT3 IGSF21 MADD STXBP1 CNKSR2 KIAA0087 FAM131B TRAPPC6B APBB1 SBK1 FAM234B SLC35F4 CDH18 GOLGA7B CLVS1 PTPRR
NEUROD2 FAM171A2 PSD3 KLC2 PPP2R5B SLC35F3 HPCAL4 SALL2 BARHL2 PPM1H NPTX1 DISP2 SCRT2 ANK2 FAM241B CAMK4 CCDC175 PCLO GPR83 KCNK9 RGS7 APBA2 RAB26 KCND2 SCN2B
ALS2 SEZ6 SAMD14 PRR36 CELSR3 ZFYVE28 ATP2B2 CELF4 HTR5A DNM1 LINC01750 CACNA1A UNC13C NAPB DLGAP1 SPOCK2 SLC6A7 STXBP5L UNC80 SV2B ARK2C NRXN2 RIMS1 FBXO44 YPEL4
